Organism: Mus musculus
Source: Alliance of Genome Resources curated wild-type expression
Aspect: anatomical structure

Genes expressed here (15):
- Ahnak (AHNAK nucleoprotein): (TS11, RNA in situ) PMID:11284963
- Ccnd2 (cyclin D2): (TS11, RNA in situ) PMID:9603423
- Ccnd3 (cyclin D3): (TS12, RNA in situ) PMID:9603423
- Cdx2 (caudal type homeobox 2): (TS11, immunohistochemistry) PMID:8573715
- Col4a1 (collagen, type IV, alpha 1): (TS11, immunohistochemistry) PMID:29884675; (TS13, immunohistochemistry) PMID:29884675
- Cxcl12 (C-X-C motif chemokine ligand 12): (TS11, RNA in situ) PMID:10479460
- Dppa3 (developmental pluripotency-associated 3): (TS11, immunohistochemistry) PMID:22019303; (TS12, immunohistochemistry) PMID:22019303
- Gtf2ird1 (general transcription factor II I repeat domain-containing 1): (TS11, immunohistochemistry) PMID:12971990
- H19 (H19, imprinted maternally expressed transcript): (TS11, RNA in situ) PMID:8026341
- Ifitm3 (interferon induced transmembrane protein 3): (TS11, immunohistochemistry) PMID:23639725
- Lef1 (lymphoid enhancer binding factor 1): (TS15, RNA in situ) PMID:16892173
- Pou5f1 (POU domain, class 5, transcription factor 1): (TS12, immunohistochemistry) PMID:18213575; (TS11, immunohistochemistry) PMID:18213575; 2 more
- Runx1 (runt related transcription factor 1): (TS12, knock-in reporter) PMID:23639725
- Smarca4 (SWI/SNF related, matrix associated, actin dependent regulator of chromatin, subfamily a, member 4): (TS11, immunohistochemistry) PMID:27185875
- Vegfa (vascular endothelial growth factor A): (TS13, RNA in situ) PMID:7647376

Structure: amnion ectoderm
Identifier: EMAPA:16110
Parent terms: is a extraembryonic ectoderm; part of amnion
